Curated Gene Ontology annotations of one organism
Evidence codes: EXP inferred from experiment; IDA direct assay; IMP mutant phenotype; IPI physical interaction; ISS sequence or structural similarity

DNA-binding transcription repressor activity (molecular function, GO:0001217)
- abiGI (AbiEi antitoxin N-terminal domain-containing protein): enables, IMP PMID:24465005
- csrR (Transcriptional regulatory protein DltR): enables, IPI with RefSeq:NC_004368.1 PMID:15554966

beta-glucuronidase activity (molecular function, GO:0004566)
- SAG0698 (Beta-glucuronidase): enables, EXP PMID:26364932

bis(5'-nucleosyl)-tetraphosphatase (symmetrical) activity (molecular function, GO:0008803)
- SAG1661 (Bis(5'-nucleosyl)-tetraphosphatase, symmetrical): enables, ISS

glycerol kinase activity (molecular function, GO:0004370)
- glpK (Glycerol kinase): enables, ISS

guanine phosphoribosyltransferase activity (molecular function, GO:0052657)
- hpt (Hypoxanthine-guanine phosphoribosyltransferase): enables, ISS

hypoxanthine phosphoribosyltransferase activity (molecular function, GO:0004422)
- hpt: enables, ISS

peptidoglycan N-acetylglucosaminidase activity (molecular function, GO:0061784)
- SAG1837 (NlpC/P60 domain-containing protein): enables, IDA PMID:17905888

peptidoglycan stem peptide endopeptidase activity (molecular function, GO:0061786)
- SAG1837: enables, IDA PMID:17905888
- SAG0604 (NlpC/P60 domain-containing protein): enables, IDA PMID:17905888

superoxide dismutase activity (molecular function, GO:0004784)
- sodA (Superoxide dismutase [Mn/Fe]): enables, ISS

transcription cis-regulatory region binding (molecular function, GO:0000976)
- abiGI: enables, IMP PMID:24465005
- csrR: enables, IPI with RefSeq:NC_004368.1 PMID:15554966

protein-DNA complex (cellular component, GO:0032993)
- abiGI: part of, IMP PMID:24465005
- csrR: part of, IPI with RefSeq:NC_004368.1 PMID:15554966

glycerol metabolic process (biological process, GO:0006071)
- glpK: involved in, ISS

negative regulation of DNA-templated transcription (biological process, GO:0045892)
- abiGI: involved in, EXP PMID:24465005

positive regulation of DNA-templated transcription (biological process, GO:0045893)
- csrR: involved in, EXP PMID:20497331

symbiont-mediated suppression of host chemokine signal transduction pathway (biological process, GO:0141135)
- gpsA (Glycerol-3-phosphate dehydrogenase [NAD(P)+]): involved in, EXP PMID:16565520

Organism: Streptococcus agalactiae 2603V/R
